Transcription factor: ZNF768 (zinc finger protein 768)
Species: Homo sapiens
Database: ChEA3 tissue library, endocrine glands
Content: genes co-expressed with the factor in samples of this tissue

Co-expressed genes (300):
ZNF784, ZNF865, PRRC2A, CENPB, PRR14, PIP5K1C, CSNK1G2, U2AF2, HIRIP3, GNL1, SART1, SDF4, AKT1, CDIPT, FLOT1, CAPNS1, PRKCSH, AGAP3, RAB11FIP3, INTS1, OGFR, SCAF1, GIT1, ZDHHC8, CDK16,
SORBS3, CIC, FBRS, SNPH, ZNF575, TLE5, ZBTB12, ATXN7L3, EIF3C, AXIN1, NSMF, UPF1, CCHCR1, PKN1, CPTP, FLII, REXO4, NFKBIL1, ZER1, TMEM259, AGPAT2, GTF2F1, MINK1, TBL3, MYO1C,
FKBP8, PCBP4, PTMS, ABHD8, TAOK2, SLC39A1, PXN, MAF1, TAF15, PEX5, GTPBP6, NELFB, PTPA, ZNF837, HRAS, PRR12, TAF6L, CPLANE2, RETREG2, SH3GLB2, MEF2D, KIFC2, PFDN6, ZBTB4, USF2,
PPP1R11, RING1, ZBTB22, ZNF598, AGPAT1, DVL1, HNRNPA0, PPP6R1, ABHD16B, ZDHHC5, CEP170B, ATP13A1, ARL8A, DNAJB2, SHC2, TFE3, SUPT5H, ATN1, SH2B2, CEP131, HDAC7, FIZ1, NUCB1, SMPD2, POLRMT,
RNF187, ARF3, LZTR1, STAT6, FBXW5, FBXL19, UCK1, ABHD17A, NFIC, MAP3K11, SF3A2, RXRA, VARS1, TRIM26, CAPG, PPP2R5B, SPRYD3, YKT6, PICK1, FCF1P2, PRKAR1B, SSBP4, GSDMD, ODAD4, GAA,
SHKBP1, CTBP1, TEAD3, NAGA, SH3GL1, SETD1B, SCRIB, HABP4, CTSZ, PIGQ, RIPK1, SLC25A23, CNOT12, ZC3H7B, B3GALT6, CANT1, BCAR1, SLC12A4, CDK11B, ZFPM1, ADGRL1, FBXL16, GORASP1, LINGO1, TNK1,
NECTIN2, TRIM47, TEX261, TMEM129, TSPAN9, ACTN4, DYNC2I2, ZNF777, TNFSF12, CSNK1D, FBXO44, NR1H2, TGFBR3L, MAPKAP1, NLGN2, PLD2, METRNL, MAP4, HMCES, APH1A, PCGF2, EIF2B5, INPPL1, FZD2, KCTD17,
TNIP2, SACK1H, DAXX, ABTB1, ZNF219, ARTN, RAB11B, GMIP, ACTR1B, EXOC7, ZNF428, CCDC74B, SYMPK, PRKRIP1, NFE2L1, THAP4, CTDP1, RBM15B, DDR1, AP2B1, TICAM1, TMEM184B, MOB2, ZMIZ2, NCSTN,
ZBTB7B, MAGEE1, ZBTB42, LSM14B, PERP, DVL3, INO80B, CCDC92, LRP10, TMEM54, CCDC61, VARS2, TATDN2, HDGF, INO80E, AP1M2, ANXA11, RAI1, PPP1R26, ADGRB2, ARAP3, GNB1, CHST14, RHOQ, MAPK11,
TAF6, SEPTIN9, SRRT, PPP1R12C, P3H3, ADAM15, RP13-608F4.5, HIP1R, TCF3, TMEM250, HEBP2, GPR108, NACC1, TEAD2, HGH1, LMTK3, PHC2, TGFB1, DMTN, CD151, XXCOS-LUCA11.5, TRIM28, FBXW4, ROM1, GAK,
BCL2L2, SH3BP5L, EEFSEC, HSFX1, CHD3, GTF2H4, ZNF512B, RPS6KA1, CRB3, PSMD3, CHMP6, MRTFA, ZNF513, GRINA, CTDNEP1, DNASE2, NRSN2, CA11, IRF2BP1, CLSTN3, CIZ1, PRPF6, TCEAL3, EML3, ISY1-RAB43,
PCSK1N, CDC42BPB, PEX6, RPUSD1, GPR107, DNASE1L1, CSRP1, ABR, RP11-163E9.2, SIGIRR, DDX54, PHF2, ANAPC2, TNIP1, DYNLRB2, ITPK1, UNC93B1, BRSK1, TMEM121, KRTCAP3, PELP1, PARP3, ASMTL, RNPEPL1, ALG12
